# urea catabolic process

Organism: Candida albicans SC5314
Source: Gene Ontology annotations
Aspect: biological process
Evidence codes: IMP mutant phenotype

The chemical reactions and pathways resulting in the breakdown of urea, the water soluble compound O=C-(NH2)2.

Genes annotated directly (1):
- DUR1,2 (bifunctional urea carboxylase/allophanate hydrolase): acts upstream of or within, IMP PMID:19188358

Identifier: GO:0043419
Synonyms: urea breakdown; urea catabolism; urea decomposition; urea degradation
Parent terms: is a urea metabolic process; is a small molecule catabolic process
